Organism: Homo sapiens
Source: Human Phenotype Ontology gene annotations

Genes with this phenotype in their diseases (115):
- PSTPIP1 (proline-serine-threonine phosphatase interacting protein 1): PAPA syndrome (ORPHA:69126, very frequent)
- TINF2 (TERF1 interacting nuclear factor 2): Dyskeratosis congenita (ORPHA:1775, frequent)
- IDH1 (isocitrate dehydrogenase (NADP(+)) 1): Ollier disease (ORPHA:296, occasional)
- SPTB (spectrin beta, erythrocytic): Hereditary spherocytosis (ORPHA:822, very rare); Hereditary elliptocytosis (ORPHA:288, occasional)
- TRAF3IP2 (TRAF3 interacting protein 2): Chronic mucocutaneous candidiasis (ORPHA:1334, very frequent)
- SPTLC1 (serine palmitoyltransferase long chain base subunit 1): Hereditary sensory and autonomic neuropathy type 1 (ORPHA:36386, frequent)
- ITGB2 (integrin subunit beta 2): leukocyte adhesion deficiency 1 (OMIM:116920, 5/19)
- ATRX (ATRX chromatin remodeler): Cushing disease (ORPHA:96253, occasional)
- CTC1 (CST telomere replication complex component 1): Dyskeratosis congenita (ORPHA:1775, frequent)
- ANTXR2 (ANTXR cell adhesion molecule 2): Infantile systemic hyalinosis (ORPHA:2176, very frequent); Juvenile hyaline fibromatosis (ORPHA:2028, frequent)
- SLC39A4 (solute carrier family 39 member 4): Acrodermatitis enteropathica (ORPHA:37, frequent)
- NOTCH3 (notch receptor 3): Infantile myofibromatosis (ORPHA:2591, occasional)
- SLC4A1 (solute carrier family 4 member 1 (Diego blood group)): Hereditary spherocytosis (ORPHA:822, very rare)
- LYST (lysosomal trafficking regulator): Attenuated Chédiak-Higashi syndrome (ORPHA:352723, very frequent)
- HLA-DPA1 (major histocompatibility complex, class II, DP alpha 1): Granulomatosis with polyangiitis (ORPHA:900, occasional)
- PTH1R (parathyroid hormone 1 receptor): Ollier disease (ORPHA:296, occasional)
- ATL3 (atlastin GTPase 3): Hereditary sensory and autonomic neuropathy type 1 (ORPHA:36386, frequent)
- TAP1 (transporter 1, ATP binding cassette subfamily B member): MHC class I deficiency 1 (OMIM:604571)
- USP48 (ubiquitin specific peptidase 48): Cushing disease (ORPHA:96253, occasional)
- PERP (p53 apoptosis effector related to PMP22): Mutilating palmoplantar keratoderma with periorificial keratotic plaques (ORPHA:659, frequent)
- EPB42 (erythrocyte membrane protein band 4.2): Hereditary spherocytosis (ORPHA:822, very rare)
- KRT10 (keratin 10): Autosomal dominant epidermolytic ichthyosis (ORPHA:312, occasional)
- HLA-DRB1 (major histocompatibility complex, class II, DR beta 1): Giant cell arteritis (ORPHA:397, occasional); Limited cutaneous systemic sclerosis (ORPHA:220402, frequent); Diffuse cutaneous systemic sclerosis (ORPHA:220393, frequent)
- LMNA (lamin A/C): Atypical Werner syndrome (ORPHA:79474, very frequent)
- PIGL (phosphatidylinositol glycan anchor biosynthesis class L): CHIME syndrome (ORPHA:3474, occasional)
- AK2 (adenylate kinase 2): Reticular dysgenesis (ORPHA:33355, occasional)
- HAVCR2 (hepatitis A virus cellular receptor 2): Subcutaneous panniculitis-like T-cell lymphoma (ORPHA:86884, frequent)
- PARN (poly(A)-specific ribonuclease): Dyskeratosis congenita (ORPHA:1775, frequent)
- CDH23 (cadherin related 23): Cushing disease (ORPHA:96253, occasional)
- TRPV3 (transient receptor potential cation channel subfamily V member 3): Mutilating palmoplantar keratoderma with periorificial keratotic plaques (ORPHA:659, frequent)
- KIAA0319L (KIAA0319 like): Limited cutaneous systemic sclerosis (ORPHA:220402, frequent)
- PROS1 (protein S): Severe hereditary thrombophilia due to congenital protein S deficiency (ORPHA:743, occasional)
- IL12B (interleukin 12B): Takayasu arteritis (ORPHA:3287, frequent)
- RASA1 (RAS p21 protein activator 1): Parkes Weber syndrome (ORPHA:90307, occasional)
- PRTN3 (proteinase 3): Granulomatosis with polyangiitis (ORPHA:900, occasional)
- MLX (MAX dimerization protein MLX): Takayasu arteritis (ORPHA:3287, frequent)
- CYBA (cytochrome b-245 alpha chain): Chronic granulomatous disease (ORPHA:379, occasional)
- HLA-B (major histocompatibility complex, class I, B): Giant cell arteritis (ORPHA:397, occasional); Takayasu arteritis (ORPHA:3287, frequent)
- NOTCH2 (notch receptor 2): Hajdu-Cheney syndrome (ORPHA:955, occasional)
- LAMA3 (laminin subunit alpha 3): laryngo-onycho-cutaneous syndrome (OMIM:245660); Laryngo-onycho-cutaneous syndrome (ORPHA:2407, very frequent)
- NPM1 (nucleophosmin 1): Dyskeratosis congenita (ORPHA:1775, frequent)
- CTLA4 (cytotoxic T-lymphocyte associated protein 4): Granulomatosis with polyangiitis (ORPHA:900, occasional); Classic mycosis fungoides (ORPHA:2584, occasional)
- ATL1 (atlastin GTPase 1): Hereditary sensory and autonomic neuropathy type 1 (ORPHA:36386, frequent)
- NCF2 (neutrophil cytosolic factor 2): Chronic granulomatous disease (ORPHA:379, occasional)
- TNFRSF1B (TNF receptor superfamily member 1B): Classic mycosis fungoides (ORPHA:2584, occasional)
- HLA-DPB1 (major histocompatibility complex, class II, DP beta 1): Granulomatosis with polyangiitis (ORPHA:900, occasional)
- RTEL1 (regulator of telomere elongation helicase 1): Dyskeratosis congenita (ORPHA:1775, frequent)
- IL17F (interleukin 17F): Chronic mucocutaneous candidiasis (ORPHA:1334, very frequent)
- MBTPS2 (membrane bound transcription factor peptidase, site 2): Mutilating palmoplantar keratoderma with periorificial keratotic plaques (ORPHA:659, frequent)
- CD28 (CD28 molecule): Classic mycosis fungoides (ORPHA:2584, occasional)
- GBA1 (glucosylceramidase beta 1): Gaucher disease-ophthalmoplegia-cardiovascular calcification syndrome (ORPHA:2072, very rare)
- DKC1 (dyskerin pseudouridine synthase 1): Dyskeratosis congenita (ORPHA:1775, frequent)
- NR3C1 (nuclear receptor subfamily 3 group C member 1): Cushing disease (ORPHA:96253, occasional)
- IRF5 (interferon regulatory factor 5): Limited cutaneous systemic sclerosis (ORPHA:220402, frequent); Diffuse cutaneous systemic sclerosis (ORPHA:220393, frequent)
- EPB41 (erythrocyte membrane protein band 4.1): Hereditary elliptocytosis (ORPHA:288, occasional)
- IL17RC (interleukin 17 receptor C): Chronic mucocutaneous candidiasis (ORPHA:1334, very frequent)
- HBB (hemoglobin subunit beta): Sickle cell anemia (ORPHA:232, occasional); Beta-thalassemia major (ORPHA:231214, occasional); Beta-thalassemia intermedia (ORPHA:231222, frequent); 1 more
- SLC19A1 (solute carrier family 19 member 1): immunodeficiency 114 (OMIM:620603, 2/4)
- ITGB4 (integrin subunit beta 4): Aplasia cutis congenita (ORPHA:1114, frequent)
- NOP10 (NOP10 ribonucleoprotein): Dyskeratosis congenita (ORPHA:1775, frequent)
- IDH2 (isocitrate dehydrogenase (NADP(+)) 2): Ollier disease (ORPHA:296, occasional)
- CAV1 (caveolin 1): Limited cutaneous systemic sclerosis (ORPHA:220402, frequent); Diffuse cutaneous systemic sclerosis (ORPHA:220393, frequent)
- WRAP53 (WD repeat containing antisense to TP53): Dyskeratosis congenita (ORPHA:1775, frequent)
- CCR6 (C-C motif chemokine receptor 6): Limited cutaneous systemic sclerosis (ORPHA:220402, frequent); Diffuse cutaneous systemic sclerosis (ORPHA:220393, frequent)
- NOD2 (nucleotide binding oligomerization domain containing 2): Blau syndrome (OMIM:186580); Blau syndrome (ORPHA:90340, occasional)
- PEPD (peptidase D): prolidase deficiency (OMIM:170100, 14/14); Prolidase deficiency (ORPHA:742, very frequent)
- PLEC (plectin): Aplasia cutis congenita (ORPHA:1114, frequent)
- TERC (telomerase RNA component): Dyskeratosis congenita (ORPHA:1775, frequent)
- PTPN22 (protein tyrosine phosphatase non-receptor type 22): Giant cell arteritis (ORPHA:397, occasional); Granulomatosis with polyangiitis (ORPHA:900, occasional)
- GYPC (glycophorin C (Gerbich blood group)): Hereditary elliptocytosis (ORPHA:288, occasional)
- ACD (ACD shelterin complex subunit and telomerase recruitment factor): Dyskeratosis congenita (ORPHA:1775, frequent)
- KRT1 (keratin 1): Autosomal dominant epidermolytic ichthyosis (ORPHA:312, occasional)
- WRN (WRN RecQ like helicase): Werner syndrome (ORPHA:902, frequent)
- KIF11 (kinesin family member 11): Microcephaly-chorioretinopathy-lymphedema syndrome (ORPHA:2526, occasional)
- COL3A1 (collagen type III alpha 1 chain): Acrogeria (ORPHA:2500, occasional)
- TP53 (tumor protein p53): Cushing disease (ORPHA:96253, occasional)
- USB1 (U6 snRNA biogenesis phosphodiesterase 1): Dyskeratosis congenita (ORPHA:1775, frequent)
- P4HA2 (prolyl 4-hydroxylase subunit alpha 2): Giant cell arteritis (ORPHA:397, occasional)
- OCRL (OCRL inositol polyphosphate-5-phosphatase): Oculocerebrorenal syndrome of Lowe (ORPHA:534, occasional)
- TERT (telomerase reverse transcriptase): Dyskeratosis congenita (ORPHA:1775, frequent)
- CYBC1 (cytochrome b-245 chaperone 1): Chronic granulomatous disease (ORPHA:379, occasional)
- WAS (WASP actin nucleation promoting factor): Wiskott-Aldrich syndrome (ORPHA:906, occasional)
- NHP2 (NHP2 ribonucleoprotein): Dyskeratosis congenita (ORPHA:1775, frequent)
- SPTA1 (spectrin alpha, erythrocytic 1): Hereditary spherocytosis (ORPHA:822, very rare); Hereditary elliptocytosis (ORPHA:288, occasional)
- SPTLC2 (serine palmitoyltransferase long chain base subunit 2): neuropathy, hereditary sensory and autonomic, type 1C (OMIM:613640, 4/7); Hereditary sensory and autonomic neuropathy type 1 (ORPHA:36386, frequent)
- PDGFRB (platelet derived growth factor receptor beta): Infantile myofibromatosis (ORPHA:2591, occasional)
- BRAF (B-Raf proto-oncogene, serine/threonine kinase): Cushing disease (ORPHA:96253, occasional)
- TP63 (tumor protein p63): ADULT syndrome (ORPHA:978, very frequent)
- DOCK8 (dedicator of cytokinesis 8): Combined immunodeficiency due to DOCK8 deficiency (ORPHA:217390, very frequent)
- CYBB (cytochrome b-245 beta chain): Chronic granulomatous disease (ORPHA:379, occasional)
- DLL4 (delta like canonical Notch ligand 4): Aplasia cutis congenita (ORPHA:1114, frequent)
- GBE1 (1,4-alpha-glucan branching enzyme 1): Adult polyglucosan body disease (ORPHA:206583, frequent)
- CCN2 (cellular communication network factor 2): Limited cutaneous systemic sclerosis (ORPHA:220402, frequent); Diffuse cutaneous systemic sclerosis (ORPHA:220393, frequent)
- ADA2 (adenosine deaminase 2): deficiency of adenosine deaminase 2 (OMIM:615688, 18/34)
- LBR (lamin B receptor): Reynolds syndrome (ORPHA:779, frequent)
- STAT4 (signal transducer and activator of transcription 4): disabling pansclerotic morphea of childhood (OMIM:620443, 4/4)
- COL1A1 (collagen type I alpha 1 chain): Dermatofibrosarcoma protuberans (ORPHA:31112, frequent)
- UBA2 (ubiquitin like modifier activating enzyme 2): Aplasia cutis congenita (ORPHA:1114, frequent)
- STAT3 (signal transducer and activator of transcription 3): Autosomal dominant hyper-IgE syndrome due to STAT3 deficiency (ORPHA:2314, very frequent)
- PGM3 (phosphoglucomutase 3): PGM3-CDG (ORPHA:443811, occasional)
- PDGFB (platelet derived growth factor subunit B): Dermatofibrosarcoma protuberans (ORPHA:31112, frequent)
- GNAQ (G protein subunit alpha q): Familial multiple nevi flammei (ORPHA:624, occasional)
- CCT5 (chaperonin containing TCP1 subunit 5): Mutilating hereditary sensory neuropathy with spastic paraplegia (ORPHA:139578, very frequent)
- USP8 (ubiquitin specific peptidase 8): Cushing disease (ORPHA:96253, occasional)
- BTK (Bruton tyrosine kinase): X-linked agammaglobulinemia (ORPHA:47, very frequent)
- NCF1 (neutrophil cytosolic factor 1): Chronic granulomatous disease (ORPHA:379, occasional)
- EPHB4 (EPH receptor B4): Meige disease (ORPHA:90186, occasional)
- AQP5 (aquaporin 5): Diffuse palmoplantar keratoderma, Bothnian type (ORPHA:2337, frequent)
- NCF4 (neutrophil cytosolic factor 4): Chronic granulomatous disease (ORPHA:379, occasional)
- IL17RA (interleukin 17 receptor A): Chronic mucocutaneous candidiasis (ORPHA:1334, very frequent)
- BMS1 (BMS1 ribosome biogenesis factor): Aplasia cutis congenita (ORPHA:1114, frequent)
- TREX1 (three prime repair exonuclease 1): chilblain lupus 1 (OMIM:610448, 3/3)
- CLEC7A (C-type lectin domain containing 7A): Chronic mucocutaneous candidiasis (ORPHA:1334, very frequent)
- TYMS (thymidylate synthetase): Dyskeratosis congenita (ORPHA:1775, frequent)
- ANK1 (ankyrin 1): Hereditary spherocytosis (ORPHA:822, very rare)

Further genes annotated to more specific terms (19):
- CLPB (ClpB family mitochondrial disaggregase)
- ELANE (elastase, neutrophil expressed)
- F12 (coagulation factor XII)
- GFI1 (growth factor independent 1 transcriptional repressor)
- KIF1A (kinesin family member 1A)
- MEFV (MEFV innate immunity regulator, pyrin)
- MPV17 (mitochondrial inner membrane protein MPV17)
- NFKB1 (nuclear factor kappa B subunit 1)
- NGF (nerve growth factor)
- NTRK1 (neurotrophic receptor tyrosine kinase 1)
- OTULIN (OTU deubiquitinase with linear linkage specificity)
- PTPN6 (protein tyrosine phosphatase non-receptor type 6)
- RETREG1 (reticulophagy regulator 1)
- SBF2 (SET binding factor 2)
- SCN9A (sodium voltage-gated channel alpha subunit 9)
- SRP19 (signal recognition particle 19)
- TCIRG1 (T cell immune regulator 1, ATPase H+ transporting V0 subunit a3)
- WDR1 (WD repeat domain 1)
- WNK1 (WNK lysine deficient protein kinase 1)

Phenotype: Skin ulcer
A discontinuity of the skin exhibiting complete loss of the epidermis and often portions of the dermis and even subcutaneous fat.
Identifier: HP:0200042
Synonyms: Open skin sore
Parent terms: is a Localized skin lesion
Child terms with annotated genes: Penetrating foot ulcers (6); Pyoderma gangrenosum (11); Digital ulcer (9)
